Organism: Mus musculus
Source: MSigDB 2026.2.Mm, Mammalian Phenotype Ontology

Members (962):
1700016L21Rik, 5730403I07Rik, AA467197, Abcb1a, Abl1, Ackr4, Adcy9, Adcyap1, Adgre1, Adgrg3, Agk, Agtpbp1, Ahnak, Aicda, Aire, Akap13, Aplf, Apobec3, Apoe, Appl1, Arhgdib, Arhgef1, Arhgef4, Arhgef5, Arhgef6,
Arid3a, Arl4d, Arrb2, Asf1b, Ash1l, Atf2, Atf3, Atm, Atp11c, Avpr1a, B2m, B3gnt2, B3gnt5, B4galt1, Bach2, Bad, Bank1, Batf, Batf3, Bbc3, Bbs4, Bbx, Bcat1, Bcl10, Bcl11b,
Bcl2, Bcl2l1, Bcl2l11, Bcl3, Bcl6, Bcl6b, Bclaf1, Bhlhe40, Bhlhe41, Birc2, Birc3, Birc6, Blk, Blm, Blnk, Bloc1s3, Bloc1s6, Bmal1, Bmf, Bmi1, Braf, Bst1, Btk, Btla, Btn2a2,
Bub1b, C1qtnf3, C1qtnf6, C3ar1, C9orf72, Cabin1, Cacnb3, Cacnb4, Cadm1, Card11, Carmil2, Casp2, Casp9, Cbl, Cblb, Cbx5, Ccdc171, Ccdc86, Ccdc88b, Ccl1, Ccl2, Ccl28, Ccl5, Ccnd3, Ccr1,
Ccr10, Ccr2, Ccr4, Ccr5, Ccr6, Ccr7, Ccrl2, Cd151, Cd180, Cd19, Cd1d1, Cd207, Cd209a, Cd209b, Cd209d, Cd22, Cd226, Cd244a, Cd247, Cd27, Cd274, Cd276, Cd28, Cd2ap, Cd300c2,
Cd302, Cd36, Cd37, Cd38, Cd3e, Cd3g, Cd4, Cd40, Cd40lg, Cd44, Cd48, Cd5, Cd53, Cd59a, Cd6, Cd69, Cd7, Cd70, Cd72, Cd74, Cd79a, Cd79b, Cd80, Cd81, Cd83,
Cd84, Cd86, Cd8a, Cd8b1, Cd96, Cdh17, Cdk6, Cdkn1a, Cdkn1b, Cdkn2c, Cebpb, Cebpg, Ch25h, Chi3l1, Chrm1, Chrna4, Chrna7, Chrnb2, Chst3, Chuk, Ciita, Cimap2, Cish, Clec1a, Clec4a2,
Clec4d, Clec4e, Clnk, Clpp, Clptm1l, Clta, Cmah, Cnpy3, Col17a1, Colgalt2, Copa, Copg1, Cops6, Coro1a, Cr2, Crh, Crlf2, Crtam, Crtc1, Ctla4, Ctsc, Ctse, Ctss, Cx3cr1, Cxcl10,
Cxcl12, Cxcl13, Cxcl9, Cxcr2, Cxcr4, Cyld, Cyp11a1, Cyp19a1, Cyp7b1, Cyren, Cyrib, Dapp1, Dbnl, Dbr1, Dck, Dclre1c, Def6, Dennd1b, Dgkz, Dhrs4, Dhx58, Diaph1, Dkk3, Dlk1, Dll1,
Dmtf1, Dnmt3b, Dock10, Dock2, Dock8, Dok1, Dok3, Dsg3, Dsg4, Dtnbp1, Dtx1, Dusp10, Dusp14, Dusp22, Dusp4, Dusp5, E2f1, E2f2, Ebag9, Ebf1, Ebi3, Ecm1, Efhd2, Efs, Eif2ak2,
Elf1, Elf4, Elmo1, Enpp3, Ephb6, Erap1, Ercc1, Ercc6l2, Esr1, Ets1, Exo1, Exph5, F2rl1, Faim, Fam210b, Fam72a, Fas, Fasl, Fcamr, Fcer1g, Fcer2a, Fcgr1, Fcgr2b, Fcgr3, Fcgrt,
Fcmr, Fcrla, Fcrlb, Fgl2, Fkbp11, Flg, Fli1, Flt3, Flt3l, Fnip1, Foxn1, Foxo3, Foxp1, Foxp3, Foxq1, Fpr2, Ftx, Fus, Fyb1, Fyn, G6pc2, Gab3, Gabpb2, Gadd45a, Gadd45b,
Gadd45g, Galnt1, Gapt, Gba1, Gcnt3, Gfi1, Ggta1, Gimap1, Gimap4, Gimap5, Gkn2, Glt8d2, Gm36723, Gmfg, Gnai2, Gnai3, Gon4l, Gpr132, Gpr15, Gpr15lg, Gpr174, Gpr183, Gpr84, Gramd4, Grap,
Grhl3, Grk6, Gt(ROSA)26Sor, Gzma, Gzmb, H2-Ab1, H2-D1, H2-DMa, H2-M3, H2-Oa, H2-T23, H2ax, Havcr1, Havcr2, Hax1, Hcls1, Hcst, Hdac6, Hells, Hexb, Hmgn5, Hnrnpll, Hoxc4, Hps1, Hr,
Hrh1, Hrh4, Hsd17b11, Hsd17b14, Hsh2d, Ica1, Icam1, Icos, Icosl, Id3, Ido2, Ier3, Ifih1, Ifit1, Ifit2, Ifitm1, Ifnar1, Ifnar2, Ifnb1, Ifng, Ifngr1, Ifngr2, Igha, Ighd, Ighe,
Ighg1, Ighg2c, Ighm, Igkc, Igll1, Ikbkb, Ikzf1, Ikzf3, Ikzf4, Il10, Il10ra, Il12a, Il12b, Il12rb1, Il12rb2, Il13, Il13ra1, Il13ra2, Il15, Il15ra, Il16, Il17a, Il17f, Il17rb, Il18,
Il18r1, Il1b, Il1r1, Il1r2, Il1rl1, Il2, Il20rb, Il21, Il21r, Il23a, Il23r, Il25, Il27ra, Il2ra, Il2rb, Il2rg, Il31ra, Il33, Il4, Il4ra, Il5, Il5ra, Il6, Il6ra, Il6st,
Il7r, Il9r, Immp2l, Impdh1, Inca1, Ing1, Inpp5d, Ip6k2, Irak3, Irak4, Irf1, Irf2, Irf4, Irf5, Irf7, Irf8, Itfg2, Itga4, Itga6, Itgad, Itgal, Itgam, Itgax, Itgb2, Itgb3,
Itgb7, Itk, Itpkb, Jak1, Jak3, Jchain, Jph4, Jund, Kcnn4, Kctd9, Klf13, Klra1, Klra8, Klrb1b, Klre1, Klrk1, Kprp, Ksr1, Lag3, Lair1, Lama2, Laptm5, Lat, Lat2, Lax1,
Lbr, Lck, Lcn2, Lcp2, Lect2, Lep, Lepr, Lgals2, Lgals3, Lgals9, Lgmn, Lif, Lig4, Lilrb4a, Lmbr1l, Lpar2, Lpxn, Lrba, Lrfn2, Lrrc8a, Lta, Ltb, Ltb4r1, Ltbr, Ly6a,
Ly75, Ly86, Ly9, Ly96, Lyn, Lyst, Madcam1, Mag, Magt1, Malt1, Man2a1, Map2k3, Map2k6, Map3k14, Map3k2, Map3k4, Map3k8, Map4k1, Map4k3, Map4k5, Mapk14, Mapk3, Mapk8, Mapk9, Marchf1,
Marchf7, Mark2, Mavs, Mbd2, Mbl1, Mbp, Mbtps1, Mcl1, Mcph1, Mdc1, Mdm2, Mdm4, Mertk, Metrnl, Mfng, Mgat5, Mgat5b, Micu1, Mir125a, Mir146, Mir148a, Mir150, Mir155, Mlh1, Mmp19,
Mmp25, Mmp3, Mmp9, Mog, Mospd2, Mpz, Mr1, Mre11a, Ms4a1, Msh2, Msh6, Mta2, Mtmr4, Mtor, Mtss1, Mvk, Mxd1, Mxi1, Mybl1, Myc, Myd88, Myo1g, Mysm1, Nckap1l, Ncoa3,
Ncr1, Ndfip1, Nedd4, Nedd9, Nfat5, Nfatc1, Nfatc2, Nfatc2ip, Nfe2l2, Nfil3, Nfkb1, Nfkb2, Nfkbia, Nfkbid, Nfkbie, Nfkbiz, Nhej1, Niban3, Nipal3, Nlrc5, Nlrp10, Nlrp1a, Nlrp6, Nme2, Nod2,
Nos2, Notch1, Npc2, Npy1r, Nr3c1, Nr4a1, Nrp1, Nsmaf, Ntan1, Nudcd3, Nup210, Nup98, Oca2, Orai1, Orai2, Otud7b, Panx1, Parl, Parp14, Pawr, Pax5, Pcgf2, Pdcd1, Pdcd1lg2, Pdia6,
Pdlim2, Peli1, Perp, Pfdn1, Pgap3, Pigr, Pik3ap1, Pik3c2a, Pik3cd, Pik3cg, Pik3r1, Pim2, Pip4k2c, Pirb, Pitx3, Pkn1, Pknox1, Pla2g10, Pla2g2d, Plau, Plcg2, Plcl2, Pld4, Plec, Plpp6,
Plxna1, Pms2, Pnliprp2, Pnp, Polb, Pole3, Polh, Polm, Polq, Pomt1, Pou2af1, Pou2f2, Pparg, Ppia, Ppm1d, Ppp1r18, Ppp3ca, Ppp3cb, Prap1, Prdx1, Prf1, Prkcb, Prkcd, Prkce, Prkch,
Prkcq, Prkd2, Prkdc, Prps2, Psmb10, Psmb11, Psme2, Pstpip1, Pstpip2, Ptgdr2, Ptger4, Ptgs2, Ptpn13, Ptpn22, Ptpn6, Ptpn9, Ptprc, Ptprcap, Pttg1, Ptx3, Pvr, Pvrig, Pycard, Rab13, Rab27a,
Rabgef1, Rabggta, Rac2, Rad50, Rag1, Rag2, Rap1a, Rap1gds1, Rarres1, Rasgrp1, Rasgrp3, Rassf5, Rbm4, Rc3h1, Rcan1, Rcc1l, Reg3g, Rel, Rela, Relb, Relt, Retnla, Retnlb, Rftn1, Rfx5,
Rgcc, Rgs1, Rgs13, Rgs16, Rgs2, Rhbdd3, Rhbdf2, Rhog, Rhoh, Rif1, Riox2, Ripk1, Ripk2, Rnasel, Rnf128, Rnf168, Rnf19b, Rnf20, Rnf8, Ro60, Rora, Rorc, Rpl22, Rps27l, Rragc,
Rras2, Rsad2, Runx1, Runx3, Ruvbl2, Rxfp2, Rxra, S1pr1, S1pr2, S1pr3, S1pr5, Sac3d1, Samsn1, Sash3, Satb1, Scarf1, Scgb1a1, Sdc1, Sele, Selenok, Sell, Selp, Sema3a, Sema4a, Sema4b,
Sema4d, Serpina3g, Serpinb9, Sesn1, Sfn, Sgpl1, Sh2b2, Sh2b3, Sh2d1a, Sh2d1b1, Sh2d1b2, Sh2d2a, Sh2d3c, Sh3bp2, Sharpin, Shld1, Siglec1, Siglecg, Siglech, Sirt1, Sit1, Skap1, Skap2, Skil, Slamf1,
Slamf6, Slamf7, Slc1a5, Slc33a1, Slfn2, Slpi, Smad3, Smad7, Smc6, Snrnp40, Socs1, Socs4, Son, Sox13, Sphk2, Spi1, Spib, Spn, Spns2, Sppl2a, Spta1, St14, St3gal2, St6galnac2, St8sia1,
Stat1, Stat3, Stat4, Stat5a, Stat5b, Stat6, Sting1, Stk10, Stk17b, Stk38, Stk4, Stub1, Stx11, Sucnr1, Suv39h1, Swap70, Syk, Sytl1, Tagln2, Tank, Tap1, Tap2, Tapbp, Tarm1, Tax1bp1,
Tbc1d10c, Tbk1, Tbx21, Tcf4, Tcf7, Tcirg1, Tdrd3, Tent5c, Terc, Tespa1, Tg, Tgm2, Themis, Ticam1, Tigit, Timd4, Tirap, Tle4, Tlr1, Tlr2, Tlr3, Tlr4, Tlr7, Tlr8, Tlr9,
Tmem109, Tmem219, Tmem234, Tmem79, Tnf, Tnfaip8l2, Tnfrsf11b, Tnfrsf13b, Tnfrsf13c, Tnfrsf14, Tnfrsf18, Tnfrsf1a, Tnfrsf1b, Tnfrsf21, Tnfrsf25, Tnfrsf4, Tnfrsf9, Tnfsf10, Tnfsf13, Tnfsf13b, Tnfsf14, Tnfsf15, Tnfsf4, Tnfsf9, Tnip1,
Tnk2, Tox, Tpp2, Tradd, Traf1, Traf2, Traf3, Traf3ip2, Traf5, Traf6, Trex1, Trim21, Trim27, Trim30a, Trip10, Trp53, Trp53bp1, Trp53bp2, Trp73, Tslp, Tspan32, Tusc2, Twsg1, Txnip, Tyk2,
Tyrobp, Ubd, Ube2n, Unc13d, Unc93b1, Ung, Urah, Usp12, Usp15, Usp4, Uxs1, Vav1, Vav2, Vipr2, Vsir, Was, Wipf1, Xbp1, Xcl1, Xcr1, Xpa, Xrcc5, Xrcc6, Zap70, Zbtb32,
Zbtb46, Zbtb7b, Zc3h12a, Zc3h12c, Zc3h12d, Zdhhc2, Zeb1, Zfp318, Zfp574, Zfp760, Zfyve16, Zscan10

Gene list: MP_ABNORMAL_LYMPHOCYTE_PHYSIOLOGY
any functional anomaly of any of the white blood cells that includes B cells, T cells, and NK cells
Exact source: MP:0003945
